Christianson syndrome
Homo sapiens, DISEASES (Jensen lab), knowledge channel; confidence from 1 to 5

A syndromic X-linked intellectual disability characterized by microcephaly, impaired ocular movements, progressive severe global developmental delay, developmental regression, hypotonia, abnormal movements, and early-onset seizures of variable types that has material basis in mutation in hemizygous mutation in the SLC9A6 gene on chromosome Xq26.

Identifier: DOID:0060825
Synonyms: Angelman syndrome-like; Christianson type of X-linked syndromic intellectual developmental disorder; Mental Retardation, Microcephaly, Epilepsy, and Ataxia Syndrome; MRXSCH; syndromic X-linked intellectual developmental disorder, Christianson type; syndromic X-linked mental retardation, Christianson type
Parent terms: is a syndromic X-linked intellectual disability; is a X-linked dominant disease; is a microcephaly; is a ocular motility disease; is a epilepsy; is a Ataxia

Genes annotated directly (1):
- SLC9A6 (solute carrier family 9 member A6): confidence 5, MedlinePlus
